Petiole
Homo sapiens, Enrichr library Jensen TISSUES

Set type: genes or proteins expressed in a tissue or cell type
Resource: http://tissues.jensenlab.org/

Genes (12):
NUP58 DLK2 AGAP2 ANKRD49 FAM170A ASXL1 BAIAP2 COCH FKBPL SAMD5 MDN1 MT-TD
